CYB561A3 (Homo sapiens): relations recorded in curated interaction databases

CYB561A3 interacts with AGPAT5 (IntAct/BioGRID) [PMID 32296183]; AOC1 (BioGRID) [PMID 21516116]; AQP6 (IntAct/BioGRID) [PMID 32296183]; CD40 (IntAct/BioGRID) [PMID 32296183]; CD79A (IntAct/BioGRID) [PMID 32296183]; CLDN5 (IntAct/BioGRID) [PMID 32296183]; CLDN7 (IntAct/BioGRID) [PMID 32296183]; CREB3L3 (IntAct/BioGRID) [PMID 32296183]; DUX4 (BioGRID) [PMID 26816005]; EHHADH (IntAct/BioGRID) [PMID 32296183]; FFAR2 (IntAct/BioGRID) [PMID 32296183]; GPR101 (IntAct/BioGRID) [PMID 32296183]; GPR152 (IntAct/BioGRID) [PMID 32296183]; GPR37L1 (IntAct/BioGRID) [PMID 32296183]; GPX8 (IntAct/BioGRID) [PMID 32296183]; HERPUD2 (IntAct/BioGRID) [PMID 32296183]; ITCH (BioGRID) [PMID 23146885]; KLRC1 (IntAct/BioGRID) [PMID 32296183]; LAPTM4B (IntAct/BioGRID) [PMID 32296183]; MYOF (BioGRID) [PMID 23146885]; NEDD4 (BioGRID) [PMID 23146885]; NEDD4L (BioGRID) [PMID 23146885]; PVR (IntAct/BioGRID) [PMID 32296183]; RIGI (BioGRID) [PMID 32513696]; RNF185 (IntAct/BioGRID) [PMID 32296183].
CYB561A3 interacts with RNF5 (IntAct/BioGRID) [PMID 25416956, 32296183]; SH3GL1 (BioGRID) [PMID 23146885]; SH3GL2 (BioGRID) [PMID 23146885]; SHISAL1 (IntAct/BioGRID) [PMID 32296183]; SNX18 (BioGRID) [PMID 23146885]; SNX9 (BioGRID) [PMID 23146885]; TM4SF18 (IntAct/BioGRID) [PMID 32296183]; TMEM31 (BioGRID) [PMID 32296183]; TOM1 (BioGRID) [PMID 23146885]; TUBA8 (BioGRID) [PMID 32296183]; UBC (BioGRID) [PMID 23146885]; USP15 (BioGRID) [PMID 23146885].